Disease: leukoencephalopathy with vanishing white matter
Species: Mus musculus
Database: Rat Genome Database disease ontology annotations
Description: A leukodystrophy characterized by variable neurologic features resulting from deficiency in astrocyte maturation, including progressive cerebellar ataxia, spasticity, and cognitive impairment associated with white matter lesions on brain imaging with onset from early infancy to adulthood.
Identifier: DOID:0060868
Synonyms: CACH; CACH/VWM; childhood ataxia with central nervous system hypomyelination; childhood ataxia with central nervous system hypomyelinization; VANISHING WHITE MATTER DISEASE; vanishing white matter leukodystrophy
Parent terms: is a autosomal recessive disease; is a leukodystrophy; is a ovarian disease; is a Leukoencephalopathies
Child terms with annotated genes: leukoencephalopathy with vanishing white matter 5 (4); leukoencephalopathy with vanishing white matter 4 (1); leukoencephalopathy with vanishing white matter 3 (1); leukoencephalopathy with vanishing white matter 2 (1); leukoencephalopathy with vanishing white matter 1 (6)
Evidence codes: IAGP association of genotype and phenotype; ISO sequence orthology

Genes annotated directly (5):
- Eif2b5 (eukaryotic translation initiation factor 2B, subunit 5 epsilon): IAGP from MouseDO; ISO from ClinVar PMID:11704758; ISO PMID:11704758; 1 more
- Eif2b1 (eukaryotic translation initiation factor 2B, subunit alpha): ISO from CTD; ISO from ClinVar PMID:25741868
- Eif2b4 (eukaryotic translation initiation factor 2B, subunit 4 delta): IAGP from MouseDO; ISO from ClinVar PMID:11835386; ISO from CTD PMID:12707859; 1 more
- Eif2b3 (eukaryotic translation initiation factor 2B, subunit 3): ISO from ClinVar PMID:16807905
- Eif2b2 (eukaryotic translation initiation factor 2B, subunit 2 beta): ISO from ClinVar PMID:11704758; ISO PMID:11704758; ISO from CTD PMID:12707859

Further genes annotated to more specific terms (2):
- Arhgef6 (Rac/Cdc42 guanine nucleotide exchange factor 6)
- Huwe1 (HECT, UBA and WWE domain containing 1)
